microRNA set: GO0050870 positive regulation of t cell activation
Species: Rattus norvegicus
Database: miEAA, miRWalk GO mature

microRNAs (1):
rno-miR-1-3p
